Organism: Homo sapiens
Source: Harmonizome dataset Pathway Commons Protein-Protein Interactions
Set type: interacting protein
Association: protein-protein associations from low-throughput or high-throughput protein-protein interaction data
Measurement: association by data aggregation

Genes (20):
- XPO1 (exportin 1)
- TXNL1 (thioredoxin like 1)
- IGF2BP3 (insulin like growth factor 2 mRNA binding protein 3)
- DBT (dihydrolipoamide branched chain transacylase E2)
- UBD (ubiquitin like modifier D)
- FBXO11 (F-box protein 11)
- CALM1 (calmodulin 1)
- H2AC4 (H2A clustered histone 4)
- FOS (Fos proto-oncogene, AP-1 transcription factor subunit)
- H2BC13 (H2B clustered histone 13)
- H2BC3 (H2B clustered histone 3)
- H2AC19 (H2A clustered histone 19)
- H2AC20 (H2A clustered histone 20)
- HERC2 (HECT and RLD domain containing E3 ubiquitin protein ligase 2)
- CSNK1D (casein kinase 1 delta)
- UBC (ubiquitin C)
- CDK1 (cyclin dependent kinase 1)
- PTOV1 (PTOV1 extended AT-hook containing adaptor protein)
- H4C6 (H4 clustered histone 6)
- EXOSC10 (exosome component 10)

Set: USP16
ubiquitin specific peptidase 16. This gene encodes a deubiquitinating enzyme that is phosphorylated at the onset of mitosis and then dephosphorylated at the metaphase/anaphase transition. It can deubiquitinate H2A, one of two major ubiquitinated proteins of chromatin, in vitro and a mutant form of the protein was shown to block cell division. Alternate transcriptional splice variants, encoding different isoforms, have been characterized. [provided by RefSeq, Jul 2008] (NCBI Entrez Gene Database, 10600)
Link: http://www.ncbi.nlm.nih.gov/gene/10600
